# angiomyolipoma

Organism: Saccharomyces cerevisiae S288C
Source: Alliance of Genome Resources disease annotations
Evidence codes: IEA electronic annotation

A cell type benign neoplasm that is primarily located in the kidneys but may be found in the lungs, liver or other organs and is derived from perivascular epithelioid cells.

Associated genes (2):
- TEP1 (putative phosphatidylinositol-3,4,5-trisphosphate 3-phosphatase): marker via orthology, IEA based on PTEN (Hsa)
- OGG1 (8-oxoguanine glycosylase OGG1): implicated via orthology, IEA based on OGG1 (Hsa)

Further genes annotated to more specific terms (2):
- TOR1 (phosphatidylinositol kinase-related protein kinase TOR1)
- TOR2 (phosphatidylinositol kinase-related protein kinase TOR2)

Identifier: DOID:3314
Synonyms: angiomyolipomas
Parent terms: is a cell type benign neoplasm; is a perivascular epithelioid cell tumor; is a Adipose Tissue Neoplasms
Child terms with annotated genes: kidney angiomyolipoma (2)
